Factor: IRF5 (interferon regulatory factor 5)
Species: Homo sapiens
Database: GTRD 20.06
Method: at least one ChIP-seq meta-cluster of the factor in the promoter, -1000 to +100 bp from the transcription start site

Bound genes (909):
AARS1P1, ABHD18, ABI1, ABRAXAS2, AC005832.1, AC007029.1, AC009961.1, AC015795.1, AC015802.4, AC015961.1, AC018761.3, AC053503.5, AC073389.1, AC074044.1, AC083880.1, AC087362.2, AC093911.1, AC096586.1, AC112219.2, AC112907.3, AC134349.1, AC142472.1, ACAD11, ACADSB, ACCS,
ACO2, ACTR10, ADGRG1, ADK, ADNP, AFF4-DT, AGA, AGBL3, AGPAT3, AHCTF1, AHSA1, AIMP1, AIRIM, AJUBA, AK6, AKAP1, AKAP1-DT, AKAP11, AKAP3, AL031674.1, AL050403.2, AL109614.1, AL118558.3, AL121845.4, AL133551.1,
AL158835.2, AL391069.3, ALAS2, ALG2, ALKBH5, ALYREF, AMD1, ANAPC11, ANAPC5, ANAPC7, ANKFY1, ANKRD13C, ANKRD13C-DT, ANP32E, AOX1, AP001267.1, AP002358.1, AP2B1, AP3M1, APBB3, APCDD1L, APEX1, APIP, ARF3, ARFGEF2,
ARHGAP11A, ARHGAP11B-DT, ARHGAP18, ARHGAP31, ARL5B, ARSA, ASAP1, ASB1, ASH2L, ASNS, ASXL1, ATF2, ATF7, ATF7-NPFF, ATG2A, ATP5F1C, ATP5MG, ATP5PB, ATP6V0A1, ATP6V1C2, ATPSCKMT, ATR, AURKAIP1, AXDND1, BABAM2,
BAG6, BANK1, BANP, BCAS3, BCKDHA, BDNF-AS, BIRC8, BKGD, BLCAP, BRME1, BTBD10, BUD31, BZW1, C19orf38, C19orf48P, C1orf74, C20orf203, C3orf86P, C6orf120, C6orf52, C6orf89, CACTIN, CALY, CAND1, CANX,
CAPRIN1, CAT, CCDC77, CCDC97, CCNC, CCT4, CCT5, CD33, CDC20, CDC20-DT, CDC50A, CDC5L, CDC73, CDCA8, CDH13-AS2, CDK12, CDKL3, CENPT, CEP44, CEP76, CEP83, CEP83-DT, CFAP70, CHAF1A, CHD8,
CHROMR, CHURC1, CHURC1-FNTB, CIAPIN1, CIP2A, CIRBP, CIT, CKAP2, CKAP2-DT, CLHC1, CLMAT3, CMTR1, CNPY2, COASY, COG4, COMMD1, COPB2, COPB2-DT, COQ9, COX11, COX7A2L, COX7B, COXFA4, CPLX1, CREBZF,
CRK, CS, CSMD2-AS1, CUL3, CYB5D1, CYP51A1-AS1, DARS1, DBR1, DCAF1, DCAF16, DCAF6, DCTN1, DCTN2, DDHD1, DDHD1-DT, DDHD2, DDX31, DDX39B, DDX39B-AS1, DENND4C, DENR, DHFR2, DHRS7, DHX37, DMXL1,
DNAAF10, DNAAF19, DNAJB4, DNHD1, DNTTIP2, DOHH, DPF1, DPH6, DPH6-DT, DRC4, DRC9, DSE, DYNC2I2, DZANK1, DZIP3, EDDM13, EDRF1, EDRF1-DT, EFHC1, EFNB1, EFTUD2, EIF2S3, EIF3F, EIF4A2, EIF4A3,
EIF4ENIF1, EIF5, ELL3, EMC1, ENSG00000120709, ENSG00000144785, ENSG00000167774, ENSG00000171570, ENSG00000196096, ENSG00000205464, ENSG00000212127, ENSG00000213160, ENSG00000224157, ENSG00000224358, ENSG00000227036, ENSG00000228404, ENSG00000228613, ENSG00000232608, ENSG00000233695, ENSG00000234174, ENSG00000235151, ENSG00000236741, ENSG00000238165, ENSG00000238290, ENSG00000240050,
ENSG00000246560, ENSG00000248365, ENSG00000249494, ENSG00000250231, ENSG00000254732, ENSG00000255073, ENSG00000255104, ENSG00000256632, ENSG00000257303, ENSG00000257433, ENSG00000257730, ENSG00000258982, ENSG00000259585, ENSG00000260018, ENSG00000260984, ENSG00000261886, ENSG00000262633, ENSG00000262728, ENSG00000262801, ENSG00000263809, ENSG00000267046, ENSG00000267512, ENSG00000267740, ENSG00000270136, ENSG00000270269,
ENSG00000272822, ENSG00000272869, ENSG00000273155, ENSG00000275294, ENSG00000278863, ENSG00000279259, ENSG00000279691, ENSG00000279799, ENSG00000279982, ENSG00000280987, EPB41L3, EPCIP-AS1, EPHB1, ERCC6L2, ERCC6L2-AS1, ERGIC2, ERH, ERICH6, ERICH6-AS1, ERLEC1, ERRFI1, ESRP2, ETF1, ETFA, EXOC8,
EXOSC5, FAM184A, FAM187A, FAM228B, FAM76A, FARS2, FARSB, FASTKD2, FBXL5, FBXO8, FCHSD1, FGFR1OP2, FHL1P1, FILIP1, FNDC11, FNTA, FOXJ3, FOXS1, FRA10AC1, FSIP1, FTO, FUBP1, GADD45GIP1, GAN, GATAD2B,
GDPD5, GGA3, GIPC2, GLB1, GMPPA, GOLGA5, GOLM2, GORAB, GORAB-AS1, GOSR2, GPATCH3, GPBP1, GRK4, GRPEL1, GRWD1, GSDMB, GSK3B, GSK3B-DT, GSTCD, GTPBP8, GUSBP1, HADHA, HADHB, HASPIN, HCCS,
HCCS-DT, HDGFL2, HECTD3, HELQ, HERC1, HEXIM1, HMBOX1, HMGB3P22, HNRNPH3, HOMER1, HOMER2, HS2ST1, HSBP1, HSPA1B, HSPA4, HSPA8, HSPA9, HSPH1, HUWE1, HYLS1, ICE1, IDE, IDH3G, IFI27L2, IFRD1,
IFT74, IFT74-AS1, IKZF5, IL17F, IL5, IMP3, INKA2, INTS12, INTS13, INTS8, INTS9, IPO13, IRAG2, IREB2, IRGQ, ISLR2, IST1, ITGA4, ITGAE, ITM2A, JOSD2, JPX, KCNJ14, KIAA1191, KIAA1586,
KIF20A, KIF2C, KIN, KLC4, KPNA2, LDC1P, LDLRAD4, LGI1, LGMN, LIN7C, LINC00347, LINC00635, LINC00661, LINC00877, LINC01348, LINC02028, LIPT1, LMAN2, LMNTD2, LOC100288637, LOC101929609, LOC124903031, LPIN2, LPXN, LRR1,
LRRC28, LRRC32, LRRC40, LRRC41, LRSAM1, LSM8, LTV1, LUC7L2, LYRM4, LYRM7, MAD1L1, MAK16, MALT1, MAP2K2, MAP3K7, MAPK14, MAPKAPK5, MAPKAPK5-AS1, MARCHF7, MATR3, MAU2, MBTPS1, MCM5, MCRIP2, MDFIC,
MDH1B, MDH2, MED1, MED11, MED21, MED22, MED29, MEPCE, Metazoa_SRP, METTL16, METTL26, MFSD8, MGME1, MGRN1, MIA2, MIA2-AS1, MICOS10, MICOS10-DT, MIR2113HG, MIR4507, MIR4538, MIR4539, MIR548H1, MIR6835, MIR933,
MMS22L, MPC2, MRPL11, MRPL57, MRPL9, MRPS14, MRPS18C, MRPS5, MRPS7, MRTO4, MT-CO1, MT-TQ, MT-TW, MTAP, MTG1, MTMR8, MTNAP1, MX1, MYCBP2, MYEF2, MYO9A, NAA35, NAA38, NANOS3, NANP,
NCAPG, NCAPG2, NCLN, NCOA2, NCOA3, NCOA4, NDC1, NDFIP2, NDFIP2-AS1, NDUFA10, NDUFA11, NDUFA7, NELFA, NEUROG2-AS1, NFYC, NHLRC3, NKRF, NME6, NOL11, NOL9, NOP14, NOP16, NPC1, NR3C1, NRSN2,
NRSN2-AS1, NSMF, NSUN2, NSUN3, NSUN6, NUDT2, NUP205, NUP85, NVL, NWD2, OAZ3, OFD1, OR5F1, ORMDL1, OSGEP, OTUD4, PAF1, PAK1IP1, PARP1, PATL2, PAXBP1, PCBD2, PCBP1, PCBP1-AS1, PDAP1,
PDE4A, PDHX, PDIK1L, PECR, PES1, PFKFB2, PFN4, PGM3, PHF12, PHF5A, PI4KB, PIGN, PIK3CA, PIK3CA-DT, PIN4, PIPOX, PKM, PLA2G4F, PLAC8, PLEKHA2, PLEKHM1P1, PLK5, PMS1, PNO1, POLDIP3,
POLE, POLR1C, POLR2E, POLR3F, POP7, PPCDC, PPFIA3, PPFIBP2, PPP4R3B, PPP4R3B-DT, PRDM10, PRDX1, PRH1, PRH1-PRR4, PRKAR2A-AS1, PRKY, PROS1, PROSER1, PRR4, PRRC2B, PRSS36, PSMD1, PSMD12, PSMD5, PSMG2,
PTGES2, PTGES2-DT, PTGES3, PTPN4, PTRH2, PUF60, PURA, PXMP2, PYGB, QRICH1, RAB33B, RAB33B-AS1, RAB4B, RABGGTB, RABL2A, RABL2B, RAD17, RAD50, RAD52, RAD9A, RALBP1, RAMAC, RASA1, RASSF7, RBBP5,
RBKS, RBM15, RBM26, RBM26-AS1, RBM39, RBM6, RBPJ, RC3H2, RCC1, RDH10, RELCH, REXO1, REXO4, RFC3, RFC5, RGS14, RMI2, RN7SL220P, RNA5SP101, RNA5SP20, RNA5SP205, RNF14P3, RNF167, RNF25, RNPC3,
RNPC3-DT, RNU12, RNU7-49P, RPAP3, RPGRIP1, RPGRIP1L, RPL10A, RPL12, RPL17, RPL17-C18orf32, RPL21, RPL23A, RPL23AP7, RPL23AP82, RPL26, RPL27A, RPL35A, RPL36AP34, RPL4, RPL7, RPL7A, RPN1, RPS10, RPS10-NUDT3, RPS11,
RPS12, RPS15A, RPS19, RPS23, RPS24, RPS27A, RPS28, RPS29, RPS6, RPS7, RPS9, RRAGA, RSRC2, RWDD1, RWDD2A, RXRB, RXYLT1, SART3, SAXO1, SC5D, SCAMP5, SEC11C, SEC14L1, SEC61B, SEC62,
SEC63, SEH1L, SELENOF, SELENOH, SELL, SEPTIN7, SEPTIN7-DT, SF3B3, SHPRH, SHQ1, SIL1, SIPA1L1, SKA3, SKAP1-AS2, SKP1, SLBP, SLC12A2, SLC12A2-DT, SLC15A4, SLC25A11, SLC35A4, SLC35B1, SLC35E3, SLC39A13, SLC39A7,
SLC39A9, SLC3A2, SLFN13, SLMAP, SLU7, SMAP2, SMARCA5, SMARCAL1, SMC2, SMG5, SMG7, SMG7-AS1, SMNDC1, SNAPC3, SNHG16, SNHG3, SNHG32, SNORD101, SNORD2, SNORD42B, SNORD45C, SNORD48, SNORD58B, SNX1, SNX5,
SPAG16, SPAG8, SPAG9, SPATA4, SPATC1L, SPDL1, SPRTN, SRCAP, SRD5A1, SRMS, SRP19, SRRM5, SRRT, SRSF10, SRSF11, SRSF7, SS18, SSB, SSR1, SSR4, SSX2IP, ST13, STAG3L3, STAM, STAM-DT,
STAM2, STAT5A, STK33, STK36, STRIP1, STT3B, STXBP4, STYXL1, SUCLG1, SUDS3, SUGP1, SUPT5H, SUPV3L1, SYT9-AS1, SYTL2, TAB3, TAF1D, TAF9, TAOK1, TAS1R1, TBC1D17, TBCK, TBL1X, Telomerase-vert, TERC,
TGFB1, THAP1, THAP2, TICAM1, TIPIN, TM9SF1, TMCO1, TMED1, TMEM147-AS1, TMEM169, TMEM18, TMEM183A, TMEM209, TMEM237, TMEM245, TMEM248, TMEM277P, TMEM30A-DT, TMEM79, TMEM91, TMPPE, TOX2, TRAPPC2, TSC22D2, TSGA10,
TSN, TSNAX, TSNAX-DISC1, TSNAX-DT, TSPAN3, TSPYL1, TTC23, TTC8, TTYH3, TUBGCP5, UBE2D3, UFM1, UHRF2, UIMC1, UPF2, UPF3A, UPF3B, UROD, USP3-AS1, USP54, VARS1, VAX1, VCF1, VDAC2, VDAC3,
VIPAS39, VMP1, VOPP1, VPS37C, VPS50, VPS51, VTI1B, WDR27, WDR41, WDR6, WDR70, WDR73, WDR77, WNT10A, WNT3A, XIST, XPC, XPNPEP3, YIPF3, YOD1, YY1, Y_RNA, Z93241.1, Z97653.1, ZBED11,
ZCWPW1, ZFC3H1, ZFP91, ZKSCAN2, ZNF136, ZNF219, ZNF233, ZNF286A, ZNF317, ZNF335, ZNF337-AS1, ZNF346, ZNF383, ZNF397, ZNF414, ZNF566, ZNF566-AS1, ZNF576, ZNF582, ZNF582-DT, ZNF585B, ZNF646, ZNF668, ZNF687, ZNF687-AS1,
ZNF692, ZNF692-DT, ZNF821, ZNF850, ZNF850-DT, ZRANB2, ZRANB2-DT, ZWILCH, ZZZ3
